Hepatitis C virus (isolate VN405): curated Gene Ontology annotations
Source: UniProt-GOA
Evidence codes: ISS sequence or structural similarity

host cell cytoplasm (cellular component, GO:0030430)
- O92531 (Genome polyprotein): located in, ISS

host cell endoplasmic reticulum membrane (cellular component, GO:0044167)
- O92531: located in, ISS

host cell lipid droplet (cellular component, GO:0044186)
- O92531: located in, ISS

host cell mitochondrial membrane (cellular component, GO:0044191)
- O92531: located in, ISS

host cell mitochondrion (cellular component, GO:0033650)
- O92531: located in, ISS

host cell nucleus (cellular component, GO:0042025)
- O92531: located in, ISS

host cell plasma membrane (cellular component, GO:0020002)
- O92531: located in, ISS

ATP hydrolysis activity (molecular function, GO:0016887)
- O92531: enables, ISS

ribonucleoside triphosphate phosphatase activity (molecular function, GO:0017111)
- O92531: enables, ISS
